GOBP_PTERIDINE_CONTAINING_COMPOUND_BIOSYNTHETIC_PROCESS
Mus musculus, MSigDB 2026.2.Mm, GO biological process

pteridine-containing compound biosynthetic process

Exact source: GO:0042559

Members (25):
Spr Mthfd1l Ftcd Shmt1 Pcbd2 Aldh1l1 Fpgs Atic Tyms Slc46a1 Mthfs Mthfd2 Gch1 Folr1 Sardh Pts Mthfd1 Mthfr Shmt2 Mthfd2l Dmgdh Dhfr Pcbd1 Mthfsl Qdpr
